Gene list: regulation of mRNA processing (GO:0050684)
Species: Caenorhabditis elegans
Database: WormEnrichr library GO Biological Process AutoRIF Predicted zscore
Set type: genes predicted for the term from their co-expression with genes already linked to it

Genes (200):
ama-1, apc-17, arid-1, atg-9, athp-1, attf-3, atx-2, B0511.12, bath-40, bltp-2, bris-1, C01F1.6, C10G11.6, C32D5.10, C50F2.2, cam-1, cbd-1, cbp-1, chc-1, cip-2A, clh-5, clk-2, cmtr-1, cnk-1, cyld-1,
D1044.6, daf-2, dagl-2, dgk-4, dhhc-8, dip-2, dna-2, dock-11, dog-1, eel-1, efr-3, egl-27, F07C6.4, F13B12.6, F26F2.7, F41H10.3, F45F2.10, F56C9.10, fhip-1, fnip-2, fzr-1, gap-3, gck-4, gex-3, gld-4,
glp-1, gls-1, gsox-1, H05C05.1, hecd-1, hex-3, him-1, hmp-2, hpo-11, hrpu-1, hum-2, inpp-4B, ints-2, itsn-1, K10C3.4, kin-4, larp-1, lat-1, lem-2, let-526, let-711, let-765, lin-13, lin-36, lin-7,
lst-6, luc-7L3, M01B12.4, M03C11.3, M04F3.5, M106.2, maco-1, magu-1, mask-1, mel-11, mel-28, mig-38, mrck-1, mrp-4, mrp-7, mtm-10, mtm-3, nhl-2, npp-12, npp-14, npp-3, npp-7, npp-9, nte-1, pad-1,
par-1, par-3, par-4, pcf-11, phka-1, phkb-1, phkg-1, picd-1, pifk-1A, pigw-1, pipp-4P, pis-1, plx-1, pod-1, pole-1, ppm-1.D, pqn-20, pqn-41, pqn-59, pqn-87, psme-4, ptc-1, rabx-5, rbc-2, rbm-26,
reps-1, rga-4, rga-9, rig-4, rin-1, rpi-2, rrf-3, rskn-1, sam-10, sax-7, scc-2, scpr-1, sel-5, set-16, skn-1, slmp-1, smc-4, snf-6, snrp-200, sop-3, sqv-5, src-1, ssl-1, sumv-1, sur-2,
T04C9.1, T11G6.5, T19B4.5, T24B8.7, T28B11.1, taf-6.2, tbc-20, ten-1, tftc-1, tmem-131, tol-1, top-3B, trpp-9, trr-1, tsct-2, tsg-101, ttc-17, ubxn-3, unc-16, unc-26, unc-34, unc-40, unc-71, vab-1, vbh-1,
vps-15, vps-50, W04A8.6, wnk-1, wve-1, Y41D4B.4, Y48G1C.8, Y50D7A.8, Y51F10.3, Y55B1AR.2, Y56A3A.16, Y59A8B.21, Y71F9B.6, Y71G12B.13, Y75B8A.13, Y79H2A.3, Y92H12BM.1, zfp-1, zfr-1, ZK688.5, znf-236, zoo-1, ztf-20, zyg-8, zyg-9
